Relations of Homo sapiens MIR7-3 in curated interaction databases, through Pathway Commons

MIR7-3 interacts with ADARB1 (BioGRID) [PMID 28431233]; AIMP1 (BioGRID) [PMID 28431233]; AQR (BioGRID) [PMID 28431233]; ATF1 (BioGRID) [PMID 28431233]; ATXN2L (BioGRID) [PMID 28431233]; C1QBP (BioGRID) [PMID 28431233]; DARS1 (BioGRID) [PMID 28431233]; DDX1 (BioGRID) [PMID 28431233]; DDX21 (BioGRID) [PMID 28431233]; DDX3X (BioGRID) [PMID 28431233]; DHX36 (BioGRID) [PMID 28431233]; DHX37 (BioGRID) [PMID 28431233]; EIF2AK2 (BioGRID) [PMID 28431233]; EPRS1 (BioGRID) [PMID 28431233]; ERAL1 (BioGRID) [PMID 28431233]; FAM98A (BioGRID) [PMID 28431233]; FAM98B (BioGRID) [PMID 28431233]; FUS (BioGRID) [PMID 28431233]; G3BP2 (BioGRID) [PMID 28431233]; HNRNPA0 (BioGRID) [PMID 28431233]; HNRNPA1 (BioGRID) [PMID 28431233]; HNRNPA2B1 (BioGRID) [PMID 28431233]; HNRNPA3 (BioGRID) [PMID 28431233]; HNRNPF (BioGRID) [PMID 28431233]; HNRNPH1 (BioGRID) [PMID 28431233].
MIR7-3 interacts with HNRNPH2 (BioGRID) [PMID 28431233]; HNRNPH3 (BioGRID) [PMID 28431233]; HNRNPK (BioGRID) [PMID 28431233]; HNRNPL (BioGRID) [PMID 28431233]; HNRNPM (BioGRID) [PMID 28431233]; HNRNPR (BioGRID) [PMID 28431233]; IARS1 (BioGRID) [PMID 28431233]; IGF2BP1 (BioGRID) [PMID 28431233]; IGF2BP2 (BioGRID) [PMID 28431233]; IGF2BP3 (BioGRID) [PMID 28431233]; KARS1 (BioGRID) [PMID 28431233]; KNOP1 (BioGRID) [PMID 28431233]; LARP7 (BioGRID) [PMID 28431233]; LIN28A (BioGRID) [PMID 28431233]; LIN28B (BioGRID) [PMID 28431233]; LRPPRC (BioGRID) [PMID 28431233]; MARS1 (BioGRID) [PMID 28431233]; MATR3 (BioGRID) [PMID 28431233]; MSI2 (BioGRID) [PMID 28431233]; NOL6 (BioGRID) [PMID 28431233]; NONO (BioGRID) [PMID 28431233]; NUDT16L1 (BioGRID) [PMID 28431233]; NUFIP2 (BioGRID) [PMID 28431233]; PDCD11 (BioGRID) [PMID 28431233]; PLOD1 (BioGRID) [PMID 28431233].
MIR7-3 interacts with PRMT1 (BioGRID) [PMID 28431233]; PTBP1 (BioGRID) [PMID 28431233]; PURB (BioGRID) [PMID 28431233]; QARS1 (BioGRID) [PMID 28431233]; RARS1 (BioGRID) [PMID 28431233]; RBM14 (BioGRID) [PMID 28431233]; RBM14-RBM4 (BioGRID) [PMID 28431233]; RBM4 (BioGRID) [PMID 28431233]; RTCB (BioGRID) [PMID 28431233]; SART3 (BioGRID) [PMID 28431233]; SF3A1 (BioGRID) [PMID 28431233]; SF3B1 (BioGRID) [PMID 28431233]; SF3B2 (BioGRID) [PMID 28431233]; SF3B3 (BioGRID) [PMID 28431233]; SF3B4 (BioGRID) [PMID 28431233]; SFPQ (BioGRID) [PMID 28431233]; STRBP (BioGRID) [PMID 28431233]; SYNCRIP (BioGRID) [PMID 28431233]; TAF15 (BioGRID) [PMID 28431233]; TRA2A (BioGRID) [PMID 28431233]; TRA2B (BioGRID) [PMID 28431233]; U2SURP (BioGRID) [PMID 28431233]; UPF1 (BioGRID) [PMID 28431233]; UTP20 (BioGRID) [PMID 28431233]; YBX1 (BioGRID) [PMID 28431233].
MIR7-3 interacts with YBX3 (BioGRID) [PMID 28431233]; ZNF346 (BioGRID) [PMID 28431233].